dopaminergic PPL1 fan-shaped body layer 7 neuron
Drosophila melanogaster, Alliance of Genome Resources curated wild-type expression

Adult neuron of the dopaminergic PPL1 cluster, whose main projection terminates in fan-shaped body layer 7 with a large-field arborization pattern consisting of mainly presynaptic terminals (Hulse et al., 2021). It receives input in the superior protocerebrum (Hulse et al., 2021). There is one of these cells per hemisphere (Hulse et al., 2021). It develops from the CP2 neuroblast (Kandimalla et al., 2023).

Identifier: FBbt:00051243
Synonyms: FB7B; SMPSLPFB7
Parent terms: is a adult fan-shaped body layer 7 neuron of CP2 lineage; is a dFB neuron of the dopaminergic PPL1 cluster

Genes expressed here (1):
- ple (pale): (adult stage, in situ reporter) PMID:34696823
